Organism: Sus scrofa
Source: Gene Ontology annotations
Aspect: molecular function
Evidence codes: IBA biological aspect of ancestor; IEA electronic annotation

Genes annotated directly (2):
- SRP72 (signal recognition particle 72): enables, IEA; IBA
- SRP19 (signal recognition particle 19): enables, IEA; IBA

Genes annotated directly: enables, IEA (4):
- SRP68 (signal recognition particle 68)
- SRP14 (signal recognition particle 14)
- SRP54 (signal recognition particle 54)
- SRP9 (signal recognition particle 9)

GO term: 7S RNA binding
Binding to a 7S RNA, the RNA component of the signal recognition particle (SRP).
Identifier: GO:0008312
Parent terms: is a RNA binding
